Compound: Kinome_2646
Species: Homo sapiens
Database: DSigDB
Evidence: kinase inhibitor profiling, Roche panel

Targets (1):
- AURKB (aurora kinase B): Ki 6.30957 nM
